PMC10338679-41419 2023 5908 MOESM11 ESM.xlsx-DEGs HER2 Vs HER2 HR-Unnamed 1 ERBB2
Homo sapiens, Enrichr library Rummagene kinases

Study: PMC10338679
Set type: gene sets mined from supplementary tables of open-access papers
Resource: https://rummagene.com/

Genes (390):
SEMA3B, FAM234B, SPATA24, SPATA46, PGGHG, PTPRZ1, CLDN1, HNF4G, KRT6C, TUBA4A, CA2, MUC2, ULBP2, KCNE4, NUDT8, SALL2, ATP6V1B1, FUT2BP, CFAP91, IRS1, AKR1B15, PMAIP1, FBP1, SMOC2, MYB,
PRSS22, CA12, CSMD3, ABCC4, RIBC1, RGS22, CACNB1, ZNF853, HAS3, KRT17, CCDC74A, AMPH, IL6ST, ACKR2, GSDMC, ADAMTS15, MALL, COL2A1, SERPINA1, PYGB, CAP2, DPH6, FSCN1, ALDH1A3, SSTR2,
SLC6A9, PSG6, STAC2, ATAD3A, GATA3, NPY1R, KCNH1, GNA15, FBLIM1, ELP2, KLK5, WNK4, EVA1B, CRYBG2, SERHL, NEK10, IGSF1, KRT16, EPHA2, TMPRSS4, WWP1, SLC4A11, SCUBE1, ZNF366, FABP5P3,
RASAL1, BEX2, CFAP43, EGFR, ASTN2, SLC6A11, ANXA8L1, PAX6, NRCAM, CCNE2, PBX1, S100A6, B3GNT3, ELAVL2, GAMT, C4B_2, RBM24, PSG9, CTNND2, SYCP3, TRIM29, PHACTR3, KCNMA1, FABP5, PTGER3,
SLPI, NOS1AP, KCNK15, DSG3, TINAGL1, AK4P3, STARD3, SLC6A4, ERBB4, S100A7A, SLC6A17, CDR2L, STMND1, TFF3, PTPRT, ABCC8, CEACAM5, CES1, NAT1, EVL, HAGHL, AHNAK2, KYNU, CYP21A1P, ARHGEF4,
NAT2, BCAM, ATRNL1, FAM135B, LCN2, GABRE, B4GALT2, RIPPLY3, DCPH1, SRARP, GREB1L, CPLX1, SCUBE2, TMEM45A, EFCC1, ABTB3, SLITRK6, EGLN3, CTSL, BCL2, COL13A1, SUSD3, MUC19, ESR1, GRPR,
FUT2, SERPINB5, C5AR2, SACK1A, RMND1, AFF3, CYB5R2, MRPS30, SLC12A1, TGFA, LONRF2, PGM1, EFNB2, SLC1A2, VGLL1, ADGRF1, SERHL2, PLIN5, LAMC2, RARRES1, UBASH3B, SPNS2, MAPT, VWA1, BEX1,
KCNN4, F3, SLC2A1, CHRM3, ARNT2, CACNA1H, PTHLH, PFKP, CSRP2, EBF4, GPR143, IL20, NR2E3, C4A, GALNT12, ITGB4, AKR7L, PYGL, NEUROD2, KLK7, DUSP6, MKX, SLC6A14, CLEC3A, LIPG,
KCNQ4, DOC2A, PSG7, CACNG8, PTCHD1, HR, S100A7P3, EXOC6, CADM2, SCEL, NPAS2, SORD, AGTR1, CCDC169, PTPRF, PDZK1IP1, SLC7A2, CCDC73, CYP8B1, PLEKHF2, CLSTN2, PKP1, ANXA8, B3GNT7, EEF1A2,
SH3RF2, HOXC4, TGFBI, FAT2, GFRA1, TFF1, PGR, HPN, DNAJC12, KCNC2, CYP21A2, KRT6A, S100A8, CEACAM6, FSIP1, NRK, INSM1, ABCC3, GREB1, VXN, C4B, ITGA3, PERP, MLLT6, TRPV6,
THSD4, AKR1B10, ULBP3, CDC20, IQCJ, TRIM2, F2RL1, SLC7A8, GPR153, SERPINA5, LYPD6, ULBP1, CTTNBP2, TTC22, IRX3, TBX3, GLP1R, RHBDL2, GJB2, BAIAP3, HEPHL1, CES1P1, UNC13D, MRPL15, KIF12,
STEAP3, PSG8, EREG, KCNJ11, KLF5, KRT14, TMEM40, CXCL17, DEGS2, PSG1, RERG, SFN, TMEM86A, S100A9, RDH10, KLHDC7A, CTSV, MACIR, PADI2, DNAAF1, MIEN1, ATAD3B, PREX1, SLC34A2, CPB1,
CHODL, BTG2, NXNL2, MFSD2A, NANOS1, NOVA1, AKR7A2, CDH3, CPA4, CCDC74B, S100A7, PPM1J, KRT5, EPOP, LRP2, NKAIN1, NCCRP1, CEACAM7, DNAH11, IGDCC3, KRT6B, AKR7A3, INPP5J, ANXA3, EPHB6,
BNC1, CHRD, DUSP7, CCDC9B, FAT1, RIMS3, PRR15L, PROM1, CLRN1, DHRS2, PNMT, KLK6, PSG3, ELOVL2, SERPINA10, PPP1R14C, LYPD3, STC2, ATAD3C, NECTIN1, ADGRB2, DCX, RIMS4, SERPINA6, PSG4,
SLC39A6, GRB7, ADCY1, CCDC34, CCDC170, PSCA, KRT7, ACADSB, BMPR1B, CSTB, AQP3, CEACAM1, COX6C, LRRC49, RGS11, PARD6B, TBC1D9, SOSTDC1, CLCA2, SYT16, ELOVL1, EDN1, LRAT, CD82, ABAT,
PROB1, HMGA2, PLEKHD1, CAP1, SLC5A1, AK4, MYBL1, SEMA6A, SYBU, SLC35F2, AQP5, RXYLT1, GNAI1, ZNF648, LY6D
